Organism: Macaca mulatta
Source: Gene Ontology annotations
Aspect: molecular function
Evidence codes: IBA biological aspect of ancestor; IEA electronic annotation

Genes annotated directly (7):
- ACVR1B: enables, IBA; IEA
- ACVR1: contributes to, IEA | enables, IEA
- TGFBR1 (transforming growth factor beta receptor 1): enables, IBA
- ACVR1C: enables, IBA; IEA
- TGFBR2 (transforming growth factor beta receptor 2): enables, IBA
- ACVR2A: enables, IEA
- ACVRL1: enables, IEA

GO term: activin receptor activity, type I
Combining with activin-bound type II activin receptor to initiate a change in cell activity; upon binding, acts as a downstream transducer of activin signals.
Identifier: GO:0016361
Synonyms: type I activin receptor activity
Parent terms: is a activin receptor activity
